Gene list: Depressive Disorder, Major
Species: Homo sapiens
Database: Harmonizome dataset CTD Gene-Disease Associations
Link: http://ctdbase.org/detail.go?type=disease&acc=MESH:D003865
Set type: disease
Association: gene-disease associations by manual literature curation
Measurement: association by literature curation

Genes (177):
RELN, XDH, CAT, SOD2, SLC6A4, MPO, CRHR1, HTR2A, TAC1, TPH2, FKBP5, MDD1, IL2, MDD2, CYP3A4, SLC22A2, PRL, KCNH2, CYP2D6, CASP3, HTR1A, HTR2C, BDNF, ABCB1, FOS,
NR3C1, MAPK1, TNF, SOD1, MAPK3, DRD2, CREB1, HMGCS1, BCL2, CRH, SERPINA3, INS, SLC6A3, CYP3A5, TH, BAX, EGR1, NPY, KCNJ5, AKT1, VEGFA, KCNJ3, GAD1, SLC2A3, AGT,
ARC, CYP2C19, GDPD3, KCNJ6, LHB, SCD, CASP7, NTRK2, TAGLN, CYP1A2, SREBF1, GSK3B, DEPP1, GRIA2, NR3C2, IL6, ASNS, HOMER1, DRD3, DRD1, MAOA, NUPR1, JUN, GRIN2B, MBP,
FAS, DUSP1, GAL, GOT2, IL1B, PENK, FNDC4, SLC17A7, CAMK2A, HMGCR, GRIK2, EGFR, WIPI1, DBH, NOS2, POMC, GABRG2, RELA, CTNNB1, FOSB, IGF1, HTR1B, GSTP1, CTSK, GFAP,
GSK3A, REN, COL1A1, COMT, HSD11B2, INHBE, PTGS2, FABP1, FSHB, CAMK4, NFKB1, SNAP25, TGFB1, HTR3A, HTR7, GNAI2, FOXO1, LSS, HRH1, GRIN2A, SREBF2, OXT, CYP2E1, CCND1, EGR3,
MMP2, NFE2L2, CYP2C8, AVP, ADORA1, EGR2, HSPA5, PARP1, RND3, PER1, VCAM1, MAPK8, SERPINI1, PDGFRB, HSD11B1, GABRA1, MAPK14, LDLR, GRIA1, PPARG, CCK, MAP2K1, DUSP6, GH1, INHA,
CDK5, BCL2L1, PLAT, IGF2, S100B, GJA1, IL10, GAP43, FGF2, LEP, SPP1, SNCA, ATP1A1, ENO1, SLC1A2, HMGB2, POR, MSMO1, CXCL10, IGF1R, DDIT4, MMP9, GRIK5, ALB, PRLR,
NR4A2, SLC17A6
